Pseudomonas sp. ATCC19151: curated Gene Ontology annotations
Source: UniProt-GOA
Evidence codes: ISS sequence or structural similarity

linear primary-alkylsulfatase activity (molecular function, GO:0018741)
- sdsA (Linear primary-alkylsulfatase): enables, ISS
